# gliogenesis

Organism: Bos taurus
Source: Gene Ontology annotations
Aspect: biological process
Evidence codes: IBA biological aspect of ancestor; IEA electronic annotation; ISS sequence or structural similarity

The process that results in the generation of glial cells. This includes the production of glial progenitors and their differentiation into mature glia.

Genes annotated directly (5):
- EDIL3 (EGF like repeats and discoidin domains 3): involved in, IEA
- GCM1 (glial cells missing transcription factor 1): involved in, IBA
- GCM2 (glial cells missing transcription factor 2): involved in, IBA
- METTL14 (methyltransferase 14, N6-adenosine-methyltransferase non-catalytic subunit): involved in, ISS; IEA
- NDUFS2 (NADH:ubiquinone oxidoreductase core subunit S2): involved in, ISS

Further genes annotated to more specific terms (80):
EIF2B3, FA2H, VPS54, CNTNAP1, MIOS, PLP1, CDK5, DAB2IP, NDRG1, DAG1, HRAS, NTRK2, AGER, TGFB1, DLL1, NF2, S100A9, EIF2B1, RTN4, SOX10, IFNG, TUBA1A, LAMB1, TNFRSF1A, TPPP,
CCL2, PICK1, MAG, EIF2B2, TGFB2, CUL4B, CNTF, PTPRZ1, S100B, NFIB, NRROS, GRN, MAPK3, QKI, OLIG2, RELN, CADM4, MYRF, SLC8A3, SIRT2, SOD1, PRICKLE1, OLIG1, NR3C1, GPR157,
ADGRG6, CNTN1, SHH, EIF2B4, SUN2, FGF10, ERBB2, SRGAP2, MMP24, TENM4, PI4KA, ADGRG1, GRB2, RAF1, DTX1, ARHGEF10, CSF1R, EIF2B5, PRX, MBOAT7, MYOC, CDH2, CCL3, STAT3, B4GALT6,
HES1, SOX9, CD9, NCMAP, ANO1

Identifier: GO:0042063
Synonyms: glial cell generation
Parent terms: is a neurogenesis
Child terms with annotated genes: glial cell migration (12); glial cell differentiation (66); glial cell proliferation (2); glial cell growth (1); oligodendrocyte progenitor proliferation (1)
